Organism: Xenopus laevis
Source: Gene Ontology annotations
Aspect: molecular function
Evidence codes: IEA electronic annotation

Genes annotated directly (1):
- hddc2.L (HD domain containing 2 L homeolog): enables, IEA

GO term: 5'-deoxynucleotidase activity
Catalysis of the reaction: a 2'-deoxyribonucleoside 5'-phosphate + H2O = a 2'-deoxyribonucleoside + phosphate.
Identifier: GO:0002953
Parent terms: is a 5'-nucleotidase activity
